# large ureter

Organism: Mus musculus
Source: Mouse Genome Informatics, Mammalian Phenotype annotations of single-gene genotypes

increased size or length of the tube that conducts the urine from the renal pelvis to the bladder

Genes whose perturbation gives this phenotype (5):
- Dlg1 (discs large MAGUK scaffold protein 1): Dlg1<tm1Taki>/Dlg1<tm1Taki> PMID:17435047
- Gata2 (GATA binding protein 2): Gata2<tm2(Gata2)Jeng>/Gata2<tm2(Gata2)Jeng> PMID:18233958
- Agtr2 (angiotensin II receptor, type 2): Agtr2<tm1Tin>/Y PMID:10024874; Agtr2<tm1Tin>/Agtr2<tm1Tin> PMID:10024874
- Ret (ret proto-oncogene): Ret<tm7(RET)Jmi>/Ret<tm7(RET)Jmi> PMID:16452504; Ret<tm11(RET)Jmi>/Ret<tm11(RET)Jmi> PMID:16452504; Ret<tm8(RET)Jmi>/Ret<tm8(RET)Jmi> PMID:16452504
- Bmp5 (bone morphogenetic protein 5): Bmp5<se-Ca>/Bmp5<se-Ca> PMID:5692092

Identifier: MP:0003585
Synonyms: megaureter
Parent terms: is a abnormal ureter morphology
